mast cell
Homo sapiens, Harmonizome dataset TISSUES Text-mining Tissue Protein Expression Evidence Scores

A large cell that occurs especially in connective tissue and has basophilic granules containing substances (as histamine and heparin) which mediate allergic reactions. (BRENDA Tissue and Enzyme Source Ontology, BTO_0000830)

Set type: tissue
Association: protein-tissue associations from automated text-mining of biomedical literature
Measurement: association by text-mining

Genes (995):
CMA1, TAC1, PTGDS, SYK, FCER1A, KITLG, LYN, CPA3, HDC, F2RL1, KIT, HRH1, IL4, IL3, NPS, RNASE3, CTSG, CTRL, TNF, CD4, CD34, C5AR1, TSLP, PTGDR2, LAT,
GAB2, NGF, CPA4, CD68, KNG1, TPT1, TPSAB1, FIP1L1, ALB, CSF2, MITF, IL9, CCR3, CD79A, LAT2, SRGN, FCGR2B, IL5, FCER2, SLC17A5, CALCA, MPO, EPX, PCLAF, INPP5D,
STAT6, FCER1G, CCL11, CD63, TPSD1, TACR1, ICAM1, BTK, HRH2, HRH4, IL33, FYN, TGFB1, CCL2, LCP2, IL6, FN1, NDST2, PDGFRA, TPSG1, NTS, PLCG1, IL1B, ALOX5, PLA2G1B,
IL13, AKT1, VAMP8, DYNC1I2, ORAI1, KLRG1, SRC, ELANE, CCL17, CCL3, RASGRP4, GATA2, ADORA3, LTC4S, IL31, KCTD7, VIP, RNASE2, CRH, STIM1, FCGR1A, VIT, TLR4, JUN, SIGLEC8,
MMP9, PTGS2, CXCL8, ACE, STX4, SNAP23, IL10, VCAM1, CCL5, TLR2, FGF2, IL33R, PTPN11, CD300A, CARD17P, CCL13, SELE, C3AR1, MRGPRX2, GUSB, CD40LG, TPH1, LYZ, CXCL10, VAV1,
SELP, CCL22, CADM1, LILRA6, NR1I2, TRPV1, ITK, CD40, FOXP3, AMBP, HBA1, TRPC7, MED28, MMP2, HBA2, CALM3, CALM2, CYSLTR2, CALM1, SST, PLA2G4A, ITGAM, TACR2, F12, GZMB,
TPSB2, IL2, CCL1, CERK, TNFSF4, MS4A2, CCL24, GATA3, MBTPS1, SPHK1, THY1, CCR1, VEGFA, CCL4, MMP1, NSF, JAK3, JAK2, GRB2, CBL, NFAT5, SPG7, TNFSF8, HNMT, NF1,
CCR5, STX3, CCR8, STXBP2, PLCG2, POMC, CRLF2, PIAS3, IL9R, PCNA, CD300LF, CRHR1, PLD2, MYD88, SERPINB4, RIPK2, STAT3, FOS, SOD2, TSPO, CAMP, IGHE, CD33, PTPN3, PF4,
CXCR2, COL17A1, CD44, GAST, PTGDR, SWAP70, SLPI, PTGS1, IL4R, IL16, KCNN4, SEBOX, CXCR3, SH3BP2, PLA2G2A, CCL8, INPPL1, NFKBIA, CCR2, INPP5A, ALPG, ALPL, ALPP, ITGA5, SERPINB1,
DNAH8, CTSS, HPGDS, SYT2, IL2RA, TET2, NPY, HRH3, CCL7, IL18R1, CTSC, CCL26, ACP3, EDN1, PIK3CD, UCN, GZMK, ITGA4, REN, MAPK8, FLT3, KLK11, LGALS3, GZMA, C4A,
LTF, CLC, IFNA1, PDGFRB, CLNK, CD48, CLEC11A, PLA1A, DOK1, NCF4, SPI1, PTAFR, KLKB1, CXCL9, F8, FCGR3A, FUT4, TYROBP, SCAMP2, TNFRSF1A, NOS2, PIK3R6, ORAI2, SERPINC1, S100A9,
LILRA2, CD200R1, ANXA1, PTPN12, PLD1, CD200, LTA4H, CPA1, UNC13D, MAPK14, HRAS, IL3RA, PRTN3, CD22, CASP3, KARS1, PTPRD, CXCL1, PI3, IL17A, CD9, SELL, SLC10A4, MAPK3, HINT1,
ENO2, RAB3D, SYT3, HTR3A, TRPA1, SPHK2, FLG, EFHD2, MME, PLEK, MMP3, BCL2L11, RASGRP1, LTA, RAC3, RAC1, NOTCH2NLA, CXCR1, TIMP1, FCGR2A, NOTCH2, EPGN, PRSS27, CCL27, CCL18,
CXCL2, ARF1, PI4KB, PTPN6, CTSD, LILRA1, TNC, BCL2L1, TLR7, CCN2, CXCL12, VWF, PLG, CD300C, S100A12, PLA2G3, IFNA2, RAC2, SLA, LTB4R, CD163, MGAM, KLK7, F2R, FGFR1,
NMUR1, NELFCD, STAT5A, CPA5, CD5, IL1A, INIP, OCLN, CAT, CTSL, KLF10, MED22, ZFPM1, PTPRC, PTPA, LAP3, USF2, CD80, BLNK, CTSB, KRT14, MCEMP1, P2RX7, TEK, CDC42,
MECOM, ORAI3, TYR, CHIC2, NME4, NME3, ABL1, PPARG, IL18, TLR9, CXCL5, RGS13, CSF2RA, BCKDHA, CD19, APOE, SNAP29, STAT1, TLR3, VAMP3, TP53, PRF1, HCK, CPA2, TRPM7,
EDA, JAK1, IL15, ACTB, CDH1, AIMP2, ITGB3, CPA6, ZDHHC5, PLCB3, MRGPRX1, RAB27B, CD38, PTPN9, GPR34, MMP13, CD86, SIRPA, TIMP2, LTB4R2, RNASEH2A, GRP, TRPV2, HLA-DRB1, INS,
ITGA2, LCK, SPN, RELA, HPSE, NLRP3, S1PR2, SLC18A2, COL8A1, RAB6B, LGALS14, CD69, CD300LD, BDNF, TIA1, TLR1, ACTG1, PGF, NCAM1, PIK3CG, ADRB2, ITGAL, RASGRP3, NGFR, ANK1,
TAL1, TLR6, CRHR2, IL25, SERPINE1, FLNC, CORO1B, CCL4L2, C3, PDYN, ERC1, PITPNA, CD200R1L, NOS3, CCL4L1, FES, CSN1S1, SCAMP4, IL32, CX3CL1, IGHV3-9, MADCAM1, TMPRSS11D, INTU, EDNRA,
RASGRP2, MTOR, TBX21, PDE4A, NR3C1, PLA2G10, B3GAT1, TRPC3, CABIN1, HLA-B, MMP14, CNR1, PAG1, CPB1, PLAT, GJB6, STIL, S100A8, IL17RB, FGF1, PLA2G6, BCR, TXK, IL27RA, PTGER4,
ARHGAP42, AZU1, RASA1, F2, TMPRSS15, CMKLR1, CHST15, FKBP1A, GAPT, SELPLG, RAB27A, ANXA5, CSF1R, TJP1, EPO, PIK3R5, LGALS1, PLSCR1, NDST1, UBASH3B, COL8A2, COL1A2, NCS1, PDCL, LAMB4,
NPPA, PROM1, CD276, ARF6, FGR, SLC10A7, CD72, LAX1, THPO, LY96, ADORA1, SIGLEC14, PRSS1, ADCY2, SPINK6, THAP2, SLC10A5, CHGA, ACHE, GMPS, ARPP21, DPP7, CAPS, SERPINA1, TRPM4,
PPBP, RUNX1, TRPV3, NACAD, SPP1, GSTA3, MMP7, STAT4, GSTA4, GSTA2, PRSS8, CD84, CAPN8, CRP, NMU, ADSL, TRPC1, GCNT4, CD59, MYRIP, TACR3, GZMH, GSTA1, TRPC5, C1QBP,
CALCRL, RABEP1, TRIP10, SOCS3, SOS1, ADM, CORO1A, MSN, PDC, CXCL13, FTL, TRPV4, MMP12, DECR1, OSM, BCL2, PNOC, ZHX2, NFATC2, NDRG1, CD300LB, PLA2G2D, RARRES2, CYSLTR1, SIGLEC6,
PTGIR, PTH, GATA1, CLTCL1, ADCYAP1, BST1, NCAM2, FYB1, STIM2, STX2, LXN, ELP5, F3, STAT5B, RASSF9, UNC13B, HS3ST1, IGLJ3, PIK3R2, EGFR, CCL20, TYK2, NANP, SERPING1, FTH1,
CDH5, SPINK5, ESR1, ICAM3, SYP, NME2, SERPINA4, CCK, UNK, AAAS, AGT, TEC, NTF3, MMP10, TNFSF10, GAPDH, HMOX1, H2AC20, H2AC18, H2AC19, CD1C, KLRA1P, NTF4, VIL1, PITPNB,
HSP90AB1, GCNT1, PRKD1, MRAS, MYLK, BAX, CXCL3, CISH, C1RL, ESAM, ATP12A, ATP4A, XCL1, GCNT2, ITGB2, HMGB1, CD36, TFE3, MSR1, TNFRSF8, APOB, CR1, RORC, TYRO3, TYRP1,
TRPM8, LOX, IL17F, STAP2, SGK1, CXCR4, RGMA, CDC42BPA, AREG, ADA, PRSS22, OSBPL9, TFRC, CASP8, VAPA, NEUROD1, SPINK9, NMUR2, MAPK8IP2, DEFB104A, RIGI, RAMP1, TMSB4X, CEP43, KLK5,
NR4A3, RUNX1T1, GUCY2C, SMCP, FPR2, NPR1, SAFB, LPAR4, PLA2G5, NQO2, SCGB1A1, SCARB1, ATP2A3, APOA1, GGACT, ZNF185, CD81, KIR2DL3, GFUS, IFNL1, CTLA4, SNHG12, TRAC, SERPINA5, KIR2DL2,
FASLG, CD58, CD7, HLA-A, KLRD1, DDX42, DHDH, TNFSF9, AQR, PIGA, SLC44A2, RFX1, MPL, SUPT20H, CPQ, GPR156, GDF10, ELP6, KIR3DL1, GSPT1, DAZAP2, CD8B, SIGLEC7, PTGER3, LPCAT3,
MIXL1, CD247, TRAF3IP3, CD70, HECW2, KIR2DL1, RENBP, GLB1, AURKA, EPOR, PSMD1, CSF3R, HDLBP, TIMM10, C19orf48P, SHMT2, CD96, XIAP, RHBDD1, KLRC1, CD83, ENO3, PGM3, TP53I3, NIT1,
FANCE, FER, TUBB4B, USHBP1, MXI1, WIPF1, TBCB, SRSF7, CD28, UNC13C, PAXBP1, BTG1, CDH12, GNG8, GPLD1, IFRD1, KDR, PLCL1, DDIT3, MCC, PNMA6A, SAA1, PDCD11, KLF1, DHX15,
IDUA, PLA2G2E, CSF3, DUSP9, RARS1, ABCB1, TNFRSF17, LGSN, ENPP3, CCND2, ETV1, WT1, DUSP2, PRAME, DAPP1, CYP4F22, IGLV9-49, MLKL, ABCC1, FFAR2, TAX1BP1, SCARF1, FANCA, ITGA3, ALYREF,
CD47, GFI1, MDM2, CROCC, CDV3, BRD7, SPRR2A, PDE7B, ARHGEF2, SLC24A3, TIGIT, FAT2, SEMA4B, PAK1, CCND3, DNMT3B, CALCR, MRGPRD, PNMA2, FLT1, PTK2B, FANCF, HTR3B, PTPRE, ZBTB48,
MAPT, KLRK1, NOL3, ITGA7, CD46, EPHA6, PROCR, PKLR, PRG3, MBP, STK3, GGT6, ABCE1, GGTLC1, PKM, H4C12, H4C11, H4C9, H4C1, H4C3, H4C5, H4C6, H4C4, H4C15, H4C2,
H4C8, H4C14, GGT5, H4C16, H4C13, GGT7, CDC16, NTSR1, RAB26, STK26, C2, RAB37, MOG, ARSA, PSMC6, CTSA, GYPC, GPAM, AGR2, TRPM3, CCNG2, SP6, IL11, SAMSN1, RETNLB,
ITGAE, NT5C2, CLCN3, B2M, ST3GAL4, SLC35B2, C5AR2, NOD2, MECP2, NME1, CANX, FGF12, CHRNA4, SSTR4, MUC3A, CD53, SSTR3, LGALS3BP, LCAT, PAH, SHC2, DDC, PLK2, RAB28, CR2,
RBSN, ATP2A1, ABCB6, TRIM37, CEBPZ, FEN1, CBR3, CD37, ITGA2B, MAZ, SEMA4D, WASH7P, PRG2, HSF1, CDKN2B, WASHC1, GALK1, PCDH1, ZC3H12A, GCH1, CHST11, WASH6P, E2F6, NAGA, POLM,
SPRED1, SDC1, DLK1, HTRA1, TUBB2A, AFF2, NME1-NME2, SALL4, TNFSF11, NPM1, HOXD9, MAN2C1, AHCY, GLS, ITGB8, ATG3, ANKRD11, ITGB6, SYT1, PIAS4, TAGLN2, PYY, PTGIS, IMMT, CDH2,
VEGFB, LMAN1, MN1, TRPV6, TGM4, NEUROG3, TK1, SSTR1, EIF2AK2, SPRY1, ITGB7, BLM, GATA4, TRAF6, GYPE, IGHV4-34, NR0B2, TRIM27, IFNE, SKAP1
